# regulation of platelet-derived growth factor receptor-alpha signaling pathway

Organism: Sus scrofa
Source: Gene Ontology annotations
Aspect: biological process
Evidence codes: IEA electronic annotation

Any process that modulates the frequency, rate or extent of platelet-derived growth factor receptor-alpha signaling pathway.

Genes annotated directly (2):
- IFT20 (intraflagellar transport 20): involved in, IEA
- CBL (Cbl proto-oncogene): involved in, IEA

Identifier: GO:2000583
Synonyms: regulation of alphaPDGF receptor signaling pathway; regulation of PDGF receptor-alpha signaling pathway; regulation of platelet-derived growth factor receptor-alpha signalling pathway
Parent terms: is a regulation of platelet-derived growth factor receptor signaling pathway
Regulates: regulates platelet-derived growth factor receptor-alpha signaling pathway
